Organism: Mus musculus
Source: Mouse Genome Informatics, Mammalian Phenotype annotations of single-gene genotypes

Genes whose perturbation gives this phenotype (2):
- Cfh (complement component factor h): Cfh<tm1.1Song>/Cfh<tm1.1Song> PMID:28057640
- Prdx6 (peroxiredoxin 6): Prdx6<tm1Pgn>/Prdx6<tm1Pgn> PMID:12732627

Phenotype: abnormal kidney venous thrombosis
any anomaly in the formation or presence of thrombi inside any kidney venous blood vessel, causing the obstruction of blood flow
Identifier: MP:0031161
Synonyms: blood clot in kidney venous blood vessel
Parent terms: is a abnormal kidney thrombosis; is a abnormal venous thrombosis
